Organism: Mus musculus
Source: Gene Ontology annotations
Aspect: cellular component
Evidence codes: IBA biological aspect of ancestor; IEA electronic annotation; ISO sequence orthology; ISS sequence or structural similarity; NAS non-traceable author statement

Genes annotated directly (4):
- Dsn1 (DSN1 homolog, MIS12 kinetochore complex component): part of, NAS PMID:21633384; IEA; ISS; IBA; 1 more
- Mis12 (MIS12 kinetochore complex component): part of, NAS PMID:21633384; ISS; IBA; IEA; 1 more
- Nsl1 (NSL1, MIS12 kinetochore complex component): part of, NAS PMID:21633384; ISS; IBA; ISO
- Pmf1 (polyamine-modulated factor 1): part of, NAS PMID:21633384; IEA; ISS; IBA; 1 more

GO term: MIS12/MIND type complex
A multiprotein kinetochore subcomplex that binds to centromeric chromatin and forms part of the outer kinetochore. It helps to recruit outer kinetochore subunits that will bind to microtubules. In humans, it consists of MIS12, DSN1, NSL1 and PMF1.
Identifier: GO:0000444
Synonyms: MIND complex
Parent terms: is a outer kinetochore
